Organism: Xenopus laevis
Source: Alliance of Genome Resources disease annotations
Evidence codes: IEA electronic annotation

Associated genes (1):
- pnpt1.S (polyribonucleotide nucleotidyltransferase 1 S homeolog): implicated via orthology, IEA based on PNPT1 (Hsa)

Disease: spinocerebellar ataxia 25
An autosomal dominant cerebellar ataxia that is characterized by ataxia and sensory neuropathy, has material basis in repeat CAG expansion on chromosome 2p15-p21.
Identifier: DOID:0050974
Synonyms: SCA25; spinocerebellar ataxia type 25
Parent terms: is a autosomal dominant cerebellar ataxia
